Organism: Macaca mulatta
Source: Gene Ontology annotations
Aspect: molecular function
Evidence codes: IEA electronic annotation

Genes annotated directly (1):
- ADA: enables, IEA

GO term: 2'-deoxyadenosine deaminase activity
Catalysis of the reaction: 2'-deoxyadenosine + H+ + H2O = 2'-deoxyinosine + NH4+.
Identifier: GO:0046936
Synonyms: deoxyadenosine deaminase reaction
Parent terms: is a hydrolase activity, acting on carbon-nitrogen (but not peptide) bonds, in cyclic amidines; is a deaminase activity
